Organism: Homo sapiens
Source: Enrichr library Rummagene kinases
Set type: gene sets mined from supplementary tables of open-access papers
Resource: https://rummagene.com/

Genes (10):
CCDC9, CNFN, FOS, IER2, IL10RB, PTGIS, RTN3, STC1, WFDC2, ZBTB20

Set: PMC3623868-1471-2164-14-171.pdf-5-TTN-like TTN
Study: PMC3623868
